# SLC26A8

Organism: Homo sapiens
Source: Harmonizome dataset Pathway Commons Protein-Protein Interactions
Set type: interacting protein
Association: protein-protein associations from low-throughput or high-throughput protein-protein interaction data
Measurement: association by data aggregation

solute carrier family 26 (anion exchanger), member 8. This gene encodes a member of the SLC26 gene family of anion transporters. Family members are well conserved in gene structure and protein length yet have markedly different tissue expression patterns. The expression of this gene appears to be restricted to spermatocytes. Alternatively spliced transcript variants that encode different isoforms have been described. [provided by RefSeq, Jul 2010] (NCBI Entrez Gene Database, 116369)

Genes (3):
RACGAP1, CFTR, NXF1

Link: http://www.ncbi.nlm.nih.gov/gene/116369
